Structure: serotonergic neuron
Species: Danio rerio
Database: Alliance of Genome Resources curated wild-type expression
Description: A neuron that releases serotonin as a neurotransmitter.
Identifier: ZFA:0009361
Synonyms: 5-HT neuron; 5-hydroxytryptamine neuron
Parent terms: is a neuron
Aspect: zebrafish anatomy

Genes expressed here (12):
- ascl1b (achaete-scute family bHLH transcription factor 1b): (Pharyngula:Prim-5, RNA in situ) PMID:24135485; (Pharyngula:Prim-15, RNA in situ) PMID:24135485
- fev (FEV transcription factor, ETS family member): (Larval:Protruding-mouth, RNA in situ) PMID:29339520
- foxa2 (forkhead box A2): (Pharyngula:Prim-15, RNA in situ) PMID:24135485
- gata3 (GATA binding protein 3): (Hatching:Long-pec, RNA in situ) PMID:17685478
- gatb (glutamyl-tRNA amidotransferase subunit B): (Hatching:Long-pec, RNA in situ) PMID:24135485
- irx1a (iroquois homeobox 1a): (Hatching:Long-pec, RNA in situ) PMID:17685478
- lmx1ba (LIM homeobox transcription factor 1, beta a): (Pharyngula:Prim-5, RNA in situ) PMID:18191121; (Pharyngula:Prim-5, RNA in situ) PMID:22265871; 1 more
- lmx1bb (LIM homeobox transcription factor 1, beta b): (Hatching:Long-pec, RNA in situ) PMID:17685478
- nkx2.2a (NK2 homeobox 2a): (Pharyngula:Prim-15, RNA in situ) PMID:24135485
- shha (sonic hedgehog signaling molecule a): (Pharyngula:Prim-15, RNA in situ) PMID:24135485
- tph1a (tryptophan hydroxylase 1 (tryptophan 5-monooxygenase) a): (Hatching:Long-pec, RNA in situ) PMID:17941721
- tph2 (tryptophan hydroxylase 2 (tryptophan 5-monooxygenase)): (Larval:Protruding-mouth, RNA in situ) PMID:29339520; (Adult, RNA in situ) PMID:20935642; 3 more
